Organism: Drosophila melanogaster
Source: Alliance of Genome Resources disease annotations
Evidence codes: IEA electronic annotation

Associated genes (1):
- Dis3l2 (Dis3 like 3'-5' exoribonuclease 2): implicated, CEA (P{GSV3}GS6090) PMID:33370287; CEA (Dis3l2<12>) PMID:33370287; CEA (Df(3L)Exel6084|Dis3l2<12>) PMID:33370287; 1 more | implicated via orthology, IEA based on DIS3L2 (Hsa), Dis3l2 (Mmu)

Disease: Perlman syndrome
A syndrome characterized by polyhydramnios with neonatal macrosomia, nephromegaly, distinctive facial appearance, renal dysplasia, nephroblastomatosis, and predisposition to Wilms tumor. It shows similarities to Beckwith-Wiedemann syndrome.
Identifier: DOID:0060476
Synonyms: DIS3L2-RELATED CONDITION; nephroblastomatosis, fetal ascites, macrosomia and Wilms tumor; nephroblastomatosis - fetal ascites - macrosomia - Wilms tumor; PRLMNS; renal hamartomas, nephroblastomatosis, and fetal gigantism
Parent terms: is a nephroblastoma; is a syndrome; is a Fetal Macrosomia
